Organism: Homo sapiens
Source: miEAA, miRWalk GO mature

microRNAs (54):
hsa-let-7b-5p, hsa-let-7c, hsa-let-7c-5p, hsa-let-7d-5p, hsa-miR-1-3p, hsa-miR-101-3p, hsa-miR-10a-5p, hsa-miR-1226-3p, hsa-miR-124-3p, hsa-miR-125a-5p, hsa-miR-128-3p, hsa-miR-130b-3p, hsa-miR-140-5p, hsa-miR-141-3p, hsa-miR-142-3p, hsa-miR-143-3p, hsa-miR-145-5p, hsa-miR-150-5p, hsa-miR-155-5p, hsa-miR-16-5p, hsa-miR-17-5p, hsa-miR-181a-5p, hsa-miR-186-5p, hsa-miR-18a-3p, hsa-miR-192-5p,
hsa-miR-194-5p, hsa-miR-199a-5p, hsa-miR-200a-3p, hsa-miR-200b-3p, hsa-miR-200c-3p, hsa-miR-204-5p, hsa-miR-205-5p, hsa-miR-21-5p, hsa-miR-215-5p, hsa-miR-221-3p, hsa-miR-223-3p, hsa-miR-26b-5p, hsa-miR-296-3p, hsa-miR-29a-3p, hsa-miR-29c-3p, hsa-miR-30a-5p, hsa-miR-335-5p, hsa-miR-340-5p, hsa-miR-375-3p, hsa-miR-421, hsa-miR-429, hsa-miR-499a-5p, hsa-miR-505-3p, hsa-miR-590-3p, hsa-miR-615-3p,
hsa-miR-7-5p, hsa-miR-744-5p, hsa-miR-92a-3p, hsa-miR-98-5p

microRNA set: GO0071560 cellular response to transforming growth factor beta stimulus
